Organism: Homo sapiens
Source: GTRD 20.06 (part 2 of 3)
Method: at least one ChIP-seq meta-cluster of the factor in the promoter, -1000 to +100 bp from the transcription start site

Bound genes, continued:
AC034238.3 CACNB2 OR4C10P LOC100422225 PDPK1 SSH2 ATAD2 CRY1 FBLN2 SPIRE2 BTG1 MIR661 AL021878.2 P4HA2 WDR55 ANKRD28 VIRMA PLEKHH1 NBR1 MRPL46 FAM151AP1 GPATCH8 ZBTB44 RPL10P12 ENSG00000239607
EIF3LP3 EIF2AK3-AS1 RNPEP PSMD14-DT AL356441.1 DHX30 ENSG00000230849 MEF2D BPNT1 RUFY1 SUGT1P1 NOL12 ELP1 SPTBN2 KCNJ1 SNRPA1 ENSG00000260498 MIR4726 CNTN1 RPS3AP28 TANC1 Y_RNA PKD1L1 CNTLN GPS2P2
ENSG00000231470 CHST15 ENSG00000262560 ENSG00000277826 YLPM1 UBE2K KDSR NCOR1 ENSG00000279629 WNK4 TCTN1 BCAN ENSG00000267422 NDUFB1P2 ENSG00000261717 LOC105369306 ENSG00000257991 SH3BP5 BMP4 SLF1 MYEOV CHIAP2 CLBA1 MIR8057 ENSG00000218617
HMMR RPGR LRRC34 AC022201.2 ENSG00000270316 EME2 IRF5 AL031687.1 PDK3 TCEA1 BDH1 TPH2 VANGL2 AC027281.1 ENSG00000279592 CRYBA1 AL160408.2 ZNRF1 SRGAP1 GALNT10 MT-TG GTPBP8 SLC25A3 FLJ13224 SCN5A
ENSG00000226859 CCNO-DT SMIM32 TRDMT1 FCRL3-AS1 SH2D3C ENSG00000279901 USP31 SHROOM4 FDXR PLXDC1 HUS1 TEX14 LINC02730 SNRPD1 AC012564.1 MYO1E GGCT TUBGCP4 ATP5PO SSTR5-AS1 AL132989.1 MORC2 SERTAD4 RAB11FIP3
TSPYL5 PLEKHG4 C3orf38 AL035701.1 ENSG00000280097 ENSG00000231378 BMX IVD AC010834.3 ENSG00000248365 TRAF7 AC009686.1 ENSG00000232783 RNVU1-28 MET RNU6-322P G6PD ENSG00000244649 NSUN5 CGA SNRK AC091182.2 PIGA SLC45A4-AS1 AL589765.2
AC120042.2 AC016383.1 ENSG00000149557 CCDC6 WDR36 RNU6-1045P PPCDC OPCML-IT1 ENSG00000249577 SMCO4 RPL6P24 FCGR3A AC008808.1 LOC124903587 PDC-AS1 AL022315.1 FBXW2 ENSG00000254070 SLC39A12 AL049569.1 SEC22C GPATCH2L TTLL13 MTFR1 MYCL
SPEF2 LINC00708 C10orf95-AS1 CSRP1-AS1 NTAN1 GDF10 RNA5SP20 ENSG00000227015 SMAP2 PRSS16 RPL21P86 RNU6-238P TBX19 CYRIB ENSG00000227616 ZDHHC8 ANKHD1-EIF4EBP3 ENSG00000229672 AL031665.2 GFAP LRRTM2 ENSG00000125695 PAWR MVB12A AC103703.1
AL136368.1 RNU6-180P AKAP8 ZNF581 KIF3A RPS13P6 RNU6-575P KALRN LOC124901990 ROCK1 CAB39 POLG NELL1 RNU2-18P ADNP KLC1 GNG2 STRIP1 ENSG00000277217 CDK10 ENSG00000266899 PTGER4 ENSG00000255508 SYT12 UBE2T
ENSG00000260173 TPRKB RNU7-183P AC025287.2 ACTR5 C3orf85 COQ8B LOC100419639 EPYC HMGXB4 FASTKD4 SUPT6H MTCO1P40 KRT40 EEF1A1 PYGL AC009464.1 HEIH ENPP5 ENSG00000253172 TCF24 CLOCK ENSG00000004866 ENSG00000279068 RNU6-1095P
SON CPSF2 IL26 ENSG00000266190 FLVCR1 ENSG00000259279 LINC01638 LINC02440 MAZ DMGDH RNU1-88P ENSG00000272660 AC068643.1 FGF9 AQP1 VXN ENSG00000239872 PREPL MIR582 VEZT PAQR4 RMI2 MLKL AC004771.2 GPR25
FSTL4 CCDC88C AC008750.5 MEMO1 ENSG00000265293 NAP1L4 ANKUB1 CCDC187 APC CARD10 ENSG00000271105 SLC2A11 ENSG00000259595 SLC29A2 MPDU1 EMC7 EGFR-AS1 UQCC1 ENSG00000259925 BMS1P3 ENSG00000255441 DDX23 ENSG00000239641 DNAJB6P6 ARHGAP11B-DT
DBNDD2 ALDOA CHCHD3 RAB15 RNU6-380P MRPS22 MIR200C SLC41A1 LRRC27 CALCOCO2 SLX9 KRT13 DBNDD1 TBC1D17 MCM4 ENSG00000242150 FGD4 RPL13AP21 LIPT2 LOC100505782 VAT1 LOC101927687 AC006150.1 PPP1R26-AS1 CIAO2A
RAD51D SNORD59A FMO2 PACSIN3 CTNNB1 MRPL15 ARHGEF2 MARK4 FASTKD3 CCDC179 ST6GALNAC2 TXN CIDECP1 ENSG00000227925 AC027097.2 VPS25 SRD5A3-AS1 ENSG00000260778 LINC01711 GFM1 AMN1 HMCES PKNOX2-DT RFC5 NUSAP1
AC007991.3 AP004609.1 EEIG1 AC006055.1 CBLL1 TMEM119 C17orf75 AC022001.3 RNU7-113P LINC00385 AC022819.1 FLOT1 TNNT2 SORBS1 ZFP14 ENSG00000259370 ACE MYMK COPS3 ENSG00000259905 LINC01606 CCDC93 RPL7P49 PCYOX1 CACNA1H
AP001025.1 CFAP74 RNA5SP165 EHD2 ENSG00000250850 SLC38A4 AMBP B3GAT2 SNORA80D PTGES2-DT SNORD46 CMC2 CCDC136 CDH26 RPL18 OBSL1 ENSG00000218483 PRRT3-AS1 ENSG00000185641 RABGAP1 EEF1AKMT3 ARL14EP NDUFAF2 SNRPA1-DT ANO6
ERAP1 SERPINE1 ENSG00000228143 RN7SL216P WWC1 CCDC25 GINS4 RASEF LINC03011 USP40 NME1 AL117328.2 STX1B RPL27A PNRC2 LOX CCDC183 ENSG00000242365 ZNF76 ENSG00000268279 RPS15AP25 VLDLR-AS1 MTND2P4 LRP1 ENSG00000240180
ENSG00000256343 ENSG00000240513 RPL36AP38 ITPR2 LOC102723566 HTR3E-AS1 SMYD3 MAPRE2 CFAP251 TXNRD1-AS1 AC005999.1 OR8F1P AC009097.4 FNDC8 MSANTD4 FIGNL1 SOD1 CCL13 ABCB9 AC118344.1 MIR6074 LOC124900193 ERO1B RPL14P3 MTDH
ARHGAP44 LEAP2 ENSG00000244480 CFLAR-AS1 RNU6ATAC4P OSBPL9P3 ENSG00000261645 IFT81 AF127936.1 TRABD2B USP42 LOC124900275 MUSK VWA5B2 LOC124901449 DDB1 AC015802.4 TSPAN4 COL22A1 ENSG00000279036 ZNF398 C1R MIR4698 MED24 FCRL1
GRIA2 NBAS SPRY4 AC025183.3 ENSG00000249065 FSTL3 ENSG00000237945 SLITRK6 THUMPD3-AS1 MORC3 VPS13B CCL26 RN7SL736P MTCO3P12 SWI5 BBLN USP28 WDR59 SLC6A11 TUBGCP3 CENPPP1 ENSG00000279859 PROSER1 RNA5SP185 SNORA36C
LRP12 PRUNE1 HMGXB3 ENSG00000221042 LINC01485 TMEM64 ERCC4 MIR32 CFAP61 ENSG00000213160 AC009318.3 ENSG00000229473 LCP2 ENSG00000182921 JMJD8 CCDC127 GUCY1B2 SLC39A10 LOC102723536 DNAH11 LOC105372738 GSTA3 MTMR11 SIRAL1 MIR924HG
ENSG00000145979 SLFN5 LOC100422453 TTC21A SIGLEC15 ENSG00000259591 ENSG00000267561 LINC01005 GPR137B SCUBE2 INO80B-WBP1 LOC105375483 LPAR3 TMEM178B AC087623.1 PCBP1-AS1 AGT TMEM161B ERCC1 COL4A1 LOC102723670 S100A11 ENSG00000226843 RARG MIR5588
FIG4 DDX19B AL592430.2 ROBO4 PDE1B RAB11FIP2 ATP7B STAM2 GAPDHP62 DGLUCY CALM1 AIF1 MBL1P PLEKHB1 MIR6879 RNU6-670P STRADB C2CD4A ENSG00000251587 PMS1 PSME2P5 MFNG SUMO2P12 SPATA20 ENSG00000140650
FAM86B3P NCS1 ENSG00000283263 AC023813.1 PARD6A LOC124904671 NME9 RPSAP64 GNAI3 ENSG00000225350 MROH2A AL445222.1 POLR2C FAM227B ENSG00000266561 ENSG00000258117 AC116025.2 LAMTOR5-AS1 ENSG00000259228 ENSG00000277672 MIR3185 M1AP LINC02141 NAV2 MTERF3
LOC100422398 UFSP2 RN7SKP295 OS9 UBR5 RERE ZBED3-AS1 SRRM3 ENSG00000250564 CBFB AATF OR8G2P KCNAB1-AS1 MKRN1 ZNF420 MDH2 OR5C1 GPBP1L1 AGER ENSG00000253552 LINC00112 HRK TAX1BP1-AS1 AC027307.3 ENSG00000255109
SLC22A31 ESCO1 RBM22 MAP4K3-DT MIR489 ENSG00000246263 HBP1 EXTL3-AS1 MIR4506 CFAP45 PPEF1 SNX21 CEACAM21 SF3A3 SNORA40C ARC ANGEL1 PLSCR4 OGA MIR616 MUS81 GAPVD1 EIF2AK1 RNA5SP354 HELZ2
CCL5-AS1 TACC1 MAF1 UCN ENSG00000220125 ZC3H6 PRRC2B ENSG00000239696 ENSG00000271631 ENSG00000187589 OR5B21 KIFC2 CRYAB PHYHD1 SNN RN7SKP192 FHIP2B LINC01260 LINC01605 HEATR5B UBE2R2 H3P41 GTF2A1-AS1 EMC4 LOC101927269
DICER1 GSTO2 TRAPPC11 CCPG1 AC010542.4 AL359694.2 AC067930.1 VTRNA1-2 AC005785.1 AP002360.2 YEATS2 NOD1 CEP170 GOLGA4 PCNX2 AC022916.4 CFAP91 MPP3 ZBTB7C UBE2I AC008914.1 CEP76 NUP214 SNX24 PCDHB2
SAG DLG5 MMRN2 CYFIP2 HUWE1 IPCEF1 CYREN SEMA6A-AS2 VEPH1 USP3 AC022509.4 RNF135 LY6L FRG1FP VKORC1 AL353604.1 LINGO1 UTP3 ENSG00000259742 APTX ARHGAP22 ENSG00000278830 AC246785.3 RPL7AP38 CFAP99
RNA5SP432 RPSAP5 SRSF5 ST3GAL2 ARSG ARRDC3-AS1 KDM2B MIR6828 FAM168B MIR3936 VMP1 LCE3D STAG1 LCN12 SNX27 TTC12 AL096828.3 ENSG00000188477 CD74 CCSER1 LINC00917 LRP1B MAPKAPK5 ENSG00000214796 SHOC1
PWP1 TENM4 NUDT7 SLFN14 AK1 C10orf53 RRAGA MIR4646 PPP6R1 STAM-DT RN7SL120P ENSG00000248926 CLTB FLT1P1 KIFC3 AC242426.3 AOC3 TMEM120B ARMH1 NRG3-AS1 ITGB5 MTCL2 ZSCAN26 ENSG00000227934 SLC47A2
CATSPERE SNORD6 ZSCAN22 AC022447.6 RBP3 PTPN21 LINC01687 UCK2 ENSG00000253924 SECTM1 OLAH PRR5-ARHGAP8 FBH1 ENSG00000259589 ENSG00000260565 MEPE ENSG00000243167 KANK1 METTL15 KRT18P4 RNU6-287P CHIT1 ENSG00000260944 ATP2B2 MON2
RASAL2-AS1 INTS7 AC024028.1 DGKG LRRC58 ZBTB35 LOC105370349 EML5 PIGQ FAM221A SLC6A3 WDR6 BTG3 HNRNPCP7 ENSA ANGPTL1 LINC01431 ENSG00000279095 ANKRD61 RPL21P90 RNU7-90P SDCBP LINC02358 NYAP1 NQO2
SENP2 MTA1 KMT2D ANP32A KLHL36 MIA3 ENSG00000248727 AP001880.2 LINC00619 HMBS ARAP1 RPL22P2 TBC1D12 MNAT1 TOM1 LOC105369885 SNRPF-DT AL133387.2 LRRC41 GHRHR PTPRC ENSG00000228340 SLC46A2 AF111167.1 AC092139.1
TRPS1 PYROXD2 AC096637.1 INSIG2 EIF3E TMEM98 FLRT2 DNAJB5 RN7SKP234 TSPO KLHL9 NOL9 SEMA6D ZNF687 TSSK6 TPT1P3 TTI1 ENSG00000229582 AC008415.1 ENSG00000233547 AC069079.1 ENSG00000276784 ATP6V1C1 RBBP6 ENSG00000256377
ENSG00000283518 LIAS PRR5L TSPEAR ENSG00000254010 ENSG00000248942 LINC00323 GFRA1 PAK1IP1 XPO6 GPER1 LOC105379109 ENSG00000237121 BTNL8 SINHCAF LINC01152 RPEP2 RPL6 ENSG00000271173 GATA6-AS1 LCE1F MIR633 WWC2-AS1 POLR3K VPS35L
LINC02925 ENSG00000251038 VSTM4 NFKB1 PBLD MBTPS2 CRABP2 MVD DSN1 ENSG00000260223 TXNDC15 RPL14P4 RARRES1 EPX HECTD1 CCDC152 LRRC52-AS1 MRPL28 MIR138-1 RICTOR TIMM13 ENSG00000279977 ABCG1 DEDD RRAGC-DT
ENSG00000255115 DSCC1 RAD51 TCF4 KLHL6-AS1 CREBRF ENSG00000228829 IL16 ROBO2 MRPS31 PCLAF EIF4G1 GAS2L2 PECAM1 ENSG00000272822 ENSG00000221406 SLC51A ZFYVE19 H4C6 NAALAD2 BAZ2A TMEM170A TCF12 CCL5 PPFIA2-AS1
UBE2Z RPL7P6 PROX1-AS1 ENSG00000219992 DCTN1 SPECC1 PAICSP2 RNA5SP148 CGGBP1 ADCK5 PSMB9 TRAF3IP3 SNORA3A PARN ENSG00000279739 BFSP2 HSPE1-MOB4 GGH AC142472.1 DLAT TUBA1C HCG18 ENSG00000259838 UBXN4 WDR93
TZMP1 GIT1 TMEM277P DPY19L1 SPPL2A CRP RPS3AP8 SPART-AS1 MKKS EXOC7 AC103996.2 MCM3AP RPL7P3 NRDE2 ENSG00000244255 LOC100421158 KYAT3 AC105177.1 ULK2 PACRG-AS1 RAF1 NRXN3 ITGA3 TCEANC2 RNU6-362P
GPS1 STX16-NPEPL1 RNU4-21P ZNF106 CNTN2 PLPPR1 DBH ENSG00000241767 ENSG00000279257 CSNK1G1 TCOF1 RNU6-315P MMACHC ENSG00000254798 OR1L8 ENSG00000241627 NFE2L2 DPY19L4P2 AC037450.1 RN7SL272P HROB NAT10 DALRD3 ENSG00000240027 C22orf15
CS AP001117.1 ENSG00000267532 LINC02412 SENP5 KANSL1 TTPAL OGDH MRS2 MED14 ENSG00000179362 CKAP5 LOC100421658 LINC02400 HIP1 UTP4 ENSG00000215197 AC007036.1 PLEKHG5 SYPL1P2 MICAL2 SLC52A2 EVPLL AL513534.2 EYA4
SLC25A26 ALKBH4 KDELR2 AC093159.1 MTCO2P20 PHTF2 OXCT1 WDR5 ASCL5 RUSC2 TSFM FNDC1 CCDC197 MYO5A TCAIM MBTPS1 ENSG00000248275 FGFR4 MOB1AP1 CCDC51 DOCK1 AL451127.1 MATN1 RAMACL SNORA5C
NAV1 HSF5 ALG3 FBXO22 APOBEC4 FPGS ENSG00000272410 PHGDH ROMO1 ENSG00000231300 AC096677.2 RTN4R YWHAE ENSG00000228998 WWP1 SNAP23 SLITRK5 ANGPT1 DENND3-AS1 ENSG00000238081 PHKA2 RAD21 AC010163.2 SPRR2D ZNF662
AL139280.1 HEATR5A-DT ENSG00000267144 ADGRG7 GAK SNORD116-13 ZNF25-DT SNORD54 MSMP RNU4-82P RNA5SP356 HTR3D RABL6 IGF2BP1 OR5AC4P AC027601.3 UNC13C CFAP73 LAMC3 RAD52 ENSG00000218803 SPOCK1 ENSG00000265818 KIF5A ADAMTS13
LOC124903098 USP16 ENSG00000250330 CDC42BPA MAF CD47 ENSG00000257237 COMMD5 RNU6-881P RUBCNL AL441943.2 HLA-DMA AL357558.1 BRCA1 RNA5SP34 TIGD4 BLOC1S1 AC100814.1 HSBP1L1 MTND6P25 GABBR1 EIF2AK4 TTC14-DT ENSG00000270577 LOC644335
ENSG00000224968 MDP1 MARCHF9 JPX ENSG00000280390 FBRSL1 AC036214.2 PDE7A OR6Y1 MAML3 MCRS1 PPM1J TSEN15 SPRYD7 LMF1 IL10 ARHGEF11 KRT18P12 LOC102723971 TAS2R1 MYRIP RPRD1B CCDC122 WNT2B AL020996.1
ENSG00000266771 DGKE ETNK2 RPS3AP18 CHRNA7 ENSG00000225869 RNF138P2 LOC105375115 RAB27A OR2J4P TXNDC11 SLC68A2P MIR3689E DDX50 ASCC2 RNU6-756P CELF2 ENSG00000253630 COMMD1 PSTPIP1 RAG1 MIR5689HG CHD1 IGFBP1 SCFD1
CCDC125 KMT5B AC007292.2 ENSG00000235943 ENSG00000279059 ATP13A3 LOC100419654 TRDV1 NSD1 LRRC37A11P GYG1 SPATA7 RGS6 RNY4P25 SEC14L1 ARNT CORO1C CCNYL2 AL021391.1 UCP3 SLC41A3 ARRB1 LRIG2-DT KLHL7 LINC02908
CITED2 CAPS2 MIR99AHG SLC35B1 ZNF580 DCC TXNRD3 AL118522.1 PLEKHG3 EXTL2 AC007029.1 ALDH3B1 ENSG00000265303 ENSG00000226014 PHB2 DHX36 MIR3934 UBL4B SELENBP1 H2BC7 ENSG00000239443 RPL37P11 OSBPL8 SCAF4 AP003306.2
MSL3 MEP1B RNU2-72P ENKD1 KIAA0586 GABRR3 DDC-AS1 AF107885.2 HPGD RPS17P3 ISCA2 GRIK3 ENSG00000277757 KCNJ16 ENSG00000258668 ENSG00000234513 LOC645967 PLEKHG2 POLRMTP1 ADAM1B GALNT2 POLL MIR9-3HG MINDY2 VAPA
ENSG00000270093 ENSG00000253665 ENSG00000235701 TMEM62 LINC01280 AC099329.2 TREX1 GGA2 SNORD29 ARPC5 UNC13A ADPRHL1 CFAP69 GJD3 TAF2 OR2G2 GLYATL1 AL133304.3 SDK1 DRGX LINC01482 C12orf56 AL161640.1 SYTL2 PPP1CA
AC025283.2 TUBD1 KRT74 SULT1A2 EIF3J UACA AC022916.1 BCAP31 CDHR1 MGAT4C AC089984.1 LOC124900450 AL161937.1 ATP6V0CP3 ALDH3A2 SLC35B3 ANTXR2 ENSG00000248626 LUC7L RNU6-487P AC009154.1 ENSG00000278621 PTGER2 AC139795.2 GTF3C1
MIR148A IFIH1 ENSG00000243675 VILL AC079349.1 AC083836.1 RPS12P29 PPHLN1 RN7SKP104 POC1A AC131211.1 ATF6-DT SLC5A10 AL031775.2 AL138831.1 AC073283.1 AC005332.6 CPN1 EVA1C LINC00469 TG ENSG00000238166 FUT8 ENSG00000232314 POFUT2
MTND1P2 PSMB4 CCDC174 RNU6-923P C16orf46-AS1 ENSG00000255169 PCCA RRBP1P1 MTCO1P5 SLC13A5 RETREG3 DHX58 LINC02159 IGF2 ENSG00000232142 AC018521.3 ENSG00000233737 AL008635.1 ENSG00000222343 ZNF418 CBX5 MRPS30 CYCSP56 ENSG00000279490 P4HB
POM121 NUDCD2 ENSG00000230703 LAPTM5 CBX3 PGM3 ITGB8 GIGYF2 MIR6860 MIS18BP1 ICAM1 NOP53-AS1 PPFIBP1 AC097110.1 EXOSC4 TMED4 ATPSCKMT NAV3 CCDC32 CCNK EEF1G ZNF451 ENSG00000283675 SLC46A1 LINC03223
CATSPERD GPR160 AC008083.3 GEMIN8 CWF19L2 ENSG00000232296 DSTYK MIR618 TSKU PPP2R5D LINC00609 AC020934.2 UBE2D1 MTMR14 DEFB112 KRTAP21-4P HOXA11-AS CEP85L HMGCS2 SRSF3 ZDHHC11B SLC4A8 MIR365BHG USP44 SLC44A1
ENSG00000259157 CERS3 HNRNPA1P42 OTUD7B TGFBR3 SIX2 KDM8 COL27A1 WSB1 SELL ENSG00000253429 CABLES2 ENSG00000236944 CHRNB2 TP53TG5 FBL MIR411 ENSG00000214772 MIR449B NPM1P36 MOV10L1 MYO9A ENSG00000267678 LINC01410 SPINT2
LRRC7-AS1 FAM227A MIR100HG PPP3CB ENSG00000256128 LINC02980 NIBAN2 ENSG00000249679 RPL5P13 MIR600HG TEKT3 RNU6-1306P HACD3 ENSG00000254186 NEK11 BX470209.1 BMP1 ENSG00000259676 ABCC9 MMP24OS RNU11-6P ENSG00000228438 AC004869.2 POLG-DT MIR128-2
RPL12 CXADR ERG PARAIL DAB2 RAD54B RPL12P24 GNPDA1 SNX10 FERMT1 COG6 C1orf50-AS1 MIR3689D2 AC006305.1 SDC4 RPL4P2 SEPTIN9 HERPUD2 AP001007.3 MCRIP2 RUFY3 RSBN1L MYH11 AKR1C6P MAPK14
RNU6-46P RNU6-886P ENSG00000267595 ENSG00000224080 KILH HSP90AA1 ARRDC1 RLF YY1 HIPK1 ENSG00000228626 CAPRIN1 AC092332.1 ENSG00000250356 FAM170B-AS1 GMNC ENSG00000259250 MIR320A MIR4519 ENSG00000260664 RAD23B UBASH3B MMADHC LOC124902280 SSH1
GLRA1 AC091979.2 ENSG00000278860 SIX4 PLEKHA8P1 UBP1 NDUFAF1 ENSG00000231744 ENSG00000280325 OSBPL5 AC090739.1 SKOR1-AS1 RPL7AP58 CCDC92 SLFN12 PON3 SEC16A PLEKHF2 ENSG00000256287 SNORA14B AC005828.2 R3HDML-AS1 DUTP6 OAS2 IDO1
NSL1 UTP23 MIR3910-2 SNORA71C IBTK NME7 ZNF668 ZBBX MXRA7 MAP3K4 HPS6 SEMA3D ENSG00000276678 DCAF8 DZIP1L ENSG00000224505 IRX4 MTA3 DOCK8-AS1 SSR3 AL583722.2 AL132711.1 H3C9P ENSG00000214881 TMCO1
YWHAZ RPL36AP29 GSDMC AC026271.3 TRIM15 PRXL2B ANKRD11 MAP7D1 ENSG00000226040 CPB1 AC145207.2 MALAT1 AP003717.1 WDR72 MYRFL ADCY10 CHODL WWTR1 DPY19L3-DT MVP ENSG00000258359 RPL35P1 AK5 ENTPD1-AS1 HGD
ENSG00000278939 ACSF3 RPL23AP15 SEPTIN10 SAMD4A CRTAM MIR378G CCL23 OSBPL9 ZNF710 LACTB2 CALCOCO1 MIR7111 RN7SL204P NRG3 LINC00467 KIF1B TBC1D29P C1orf54 ENSG00000233703 RAB2A PARPBP NKAIN4 MAMDC4 ENSG00000258744
NT5C3B MCCC1 MAN2B1 TNK2 AC064805.1 ENSG00000261776 CDH15 GLIPR1 CABYR HEXA-AS1 SVIL ENSG00000225427 SNORA74D NUDT9 ENSG00000253507 LMAN1 RNU6-935P TMEM41A DLC1 PRKCZ AURKAIP1 ENSG00000257921 CPSF6 ENSG00000214145 OBSCN
SMOC1 MIR4524A LOC124902723 HTR5BP RAB13 DOC2A AC003991.1 C5orf34 ENSG00000255900 RNU6-1019P PITPNM2-AS1 CTSK MEX3A PCDHGA12 AC087623.3 ENSG00000228169 RNU2-17P ENSG00000267986 SGK3 AL138831.2 NEDD4 MIR194-1 IFT122 EPM2AIP1 ENSG00000213539
NAGPA-AS1 GLCCI1 KRT7 AC091544.2 VEGFA MIDN ENSG00000244247 ERCC8 ZNF484 C2CD2L CFDP1 AC243829.2 ASAP1 AL138478.1 ZNF252P-AS1 MICAL3 LNCMB2 DUSP3 MYL9 LINC01066 RHOBTB1 AC005726.1 AFG2A DNASE1L3 SAFB2
ENSG00000257820 WIPF3 IGHVII-44-2 LOC100419761 PITPNC1 FGFBP2 RNVU1-26 CIBAR1 ARL2-SNX15 LAMB4 OR5BR1P CASZ1 INHBE AOAH USP38 H4C8 PSMG4 BRI3 ATF6B BCAT1 AC130415.1 CDH12 AC118755.2 HDAC1P2 RABGAP1L
RAVER2 RPL30P16 GRSF1 SCN8A DNTT ENSG00000257476 AC233992.3 ENSG00000237806 NEK8 ENSG00000264246 ZFYVE26 AC023389.1 MME TOR1AIP1 CFAP298-TCP10L PRKACB ENSG00000230501 ZNF33B GPS2 ENSG00000283234 PCDHGB5 SF3B2 RASGEF1A ENSG00000231648 EIF4E1B
IGF2BP2-AS1 USP34 ENSG00000278813 ENSG00000256971 FABP5 AC084035.1 SEC11A ENSG00000186301 MIR6782 FAM111A ZFAND1 TM2D3 AC090753.1 RAPSN AC073655.2 AL365181.1 ENSG00000271980 UBQLN4 SLC24A5 FADS2 LINC01697 MEF2C LEMD2 PECR AC005618.2
ENSG00000253410 RNU1-52P SCNN1A ENSG00000226435 ENSG00000281641 MMS19 FAM174C SLC22A10 CHTOP SMIM29-AS1 COL20A1 ITGA11 YARS1 ENAH ENSG00000233583 KRTAP13-1 PSEN2 RORA-AS1 ZNF479 RNU6-1313P ENSG00000224157 LINC00680 SNAI2 MTRF1L POP4
ENSG00000258290 AC026401.1 AC090630.1 ZNF613 PELO-AS1 ENSG00000205794 SPARC ITGA1 MT-ND4L BRF1 AL163974.1 PDE6D DOLPP1 PPP1R12A-AS1 ENSG00000203709 RPL18AP12 ENSG00000271749 HGH1 GPC6 ENSG00000271100 ARHGAP32 SNORD62B GAPDHP58 RALB TRPM1
LINC03143 CAMK2G PURA RFC1 METTL13 MYL6B MB LOC124900471 GATC EEPD1 RNU6-800P MIR617 DUSP12 MIR3942 ALKBH7 ST8SIA6-AS1 MYZAP SNAI1 OR4D1 AC022915.3 CLPTM1 H2AX CD93 ANKS4B ENSG00000242068
NLGN1 UBFD1 DMTF1 AC074032.1 KIF13B MIR3130-1 PPBP RN7SL571P CLMP SEMA4A C1QL4 CIZ1 CFAP144 TMEM9B IQGAP3 LCAT GAA SCHIP1 FLII CBX1 MAT2B B4GALT4 ABR MTND6P21 TTLL5
RNU6-178P ENSG00000215154 RN7SL448P GSG1L IL4 RNU6-511P SNORD14E WDR46 SFTA2 VPS45 PRMT5-DT ZNF37BP ADORA1 ENSG00000240875 TBL1XR1 UTP15 SNRPD2 ZFHX4-AS1 ENSG00000262953 CLIP1 SLC35H1 MCF2L GBE1 ANGPTL2 SIRT7
MRS2P1 DGKB HAS2 NOSTRIN HSPE1 LINC02833 AC124290.2 ABCC4 EIF4EBP1 CAB39L SATB1 ACLY ACBD4 AL355810.1 ENSG00000253639 KRT73-AS1 NBPF1 ENSG00000236164 ENSG00000281100 KNOP1 CYP2U1 AP001120.1 CHRAC1 MYH13 TRPM7
RN7SL865P TMEM52B RPL23AP78 ENSG00000255838 NDUFS8 LINC00667 UBE2D2 MIR2113HG NSD3 AP003438.1 MTND5P4 AC114956.3 SPHK1 SNORA1 NCKAP1L ENSG00000223398 SLC22A23 E2F6 ELAC2 MIR3689F RNU6-821P MRPS9-AS1 DAAM1 LTBP3 TFEB
LOC124901858 LMNA ENSG00000244510 CTNNBIP1 CROT IGHV3-41 DKFZP434A062 ENSG00000250847 PHACTR1 ANKS1B PRDM10 ENSG00000254811 SIDT2 ENSG00000279407 XXYLT1-AS2 ITPR1-DT SRPRA AC073283.2 FUBP3 ZKSCAN8 IVNS1ABP AC005726.3 SLC9B2 ENSG00000280187 ZNF337-AS1
ENSG00000228791 ELMO3 ENSG00000151327 LAMC1-AS1 CNTN3 TGFB2 KYAT1 ENSG00000157021 SLC6A15 PRKCH ADAMTS17 ANO10 AC093904.1 ACACB RPP25L RACK1P2 KCNMB3 SFT2D1 AZIN1 PPP1R37 NEUROD1 ENSG00000225940 PLA2G15 TXNDC9 RNF41
TMED9 TUT1 AC104803.1 ENSG00000164616 ENSG00000266155 ENSG00000260571 CTDSP2 STT3A-AS1 MRPL47 PPP2R5C CTSC SEMA3G LINC03046 ENSG00000270177 SAMD10 HIGD1C PENK MPI MIR375 AP3M1 OCSTAMP APEH AC008277.1 ZNF791 KRT72
AC074031.1 MMP19 PPT2-EGFL8 ANKRD13B EBF1 RNFT1-DT SCYL3 GPBP1 PCDHGA1 CLPTM1L TGFB3 IDE AC011611.2 ENSG00000175741 RPL21P102 ATXN10 AGGF1 ENSG00000277056 TMEM45B VPS11 ZDHHC5 LINC03123 NINL AC026358.1 STX6
UNC13D RPL21P18 ENSG00000257611 DNAJC9 ARHGAP21 MFSD6 TDP1 ATP8B2 PYDC2 SSPOP GCNT3 ENSG00000223488 LYPD3 NR3C1 ENSG00000279792 AC005523.1 NUCLEOLIN CCDC47 ENSG00000248015 KIFAP3 POLR1C AC003102.1 RFC4 ZNF18 LRP4-AS1
GAL3ST1 SLC25A6 LOC101928230 LINC02540 AC091045.1 MIR3909 EGFL8 ENSG00000236318 SYNPO MYADM SLC11A2 METTL21A YY1AP1 ATP1A1-AS1 PAX6 SLC38A1 PPP2R5E LOC124904542 ENSG00000241592 CDH9 LOC100507250 TSPAN31 ENSG00000231564 FAM47E CDC123
ENSG00000228624 NACA FAM13C ST3GAL4 ENSG00000257125 RNU6-1156P WIPI1 ENSG00000254500 PPIAP86 ARHGEF4 ENSG00000243705 C2-AS1 LARP4 FSAF1 HOGA1 NME2 RN7SL563P SLC25A13 CYP4B1 RNU6-1111P RPL37P14 ENSG00000258777 MLH1 GNPNAT1 SETD5
ENSG00000280173 SYNE3 ENSG00000236900 ENSG00000233073 AK7 ENSG00000236713 AC079193.2 ENSG00000264874 MIR34B PCID2 MTCYBP28 AQP5 PSMB7 RNU6-853P SCARNA4 POLR3B HMGB3P26 LTAP1 RNVU1-6 P2RX4 COL1A1 OGG1 NUDCD3 SLC15A4 C2CD4D
AC021491.3 TSLIG1 TREH LHX6 LINC02733 BAZ2B NOVA2 GTF2IP15 HEXB NDRG1 ENSG00000271880 NOX5 DENND5B HECW1 SUPT4H1 PTPRQ EMG1 ZNF774 ZBED3 ENSG00000270111 PCDHA9 UPRT RBL1 KSR1 CCR3
GOLGA1 RN7SL330P IQSEC1 AC024909.1 ENSG00000272298 ENSG00000254140 LINC02612 ZMIZ1-AS1 TBC1D15 AC073657.1 FOXL2NB LOC105371574 CDK2AP1 RNU4ATAC9P ENSG00000236957 GTF2B AL445423.1 AC139149.1 PNISR FAM110A AC092718.5 TBC1D31 ENSG00000276398 ABCA9-AS1 ENSG00000184012
RN7SKP289 PER1 AC036222.2 AGO1 FAM3A MMP28 SH3RF2 ATP11B ENSG00000231398 SLC22A20P PSAT1 LRRC28 RFX4 SHD ENSG00000212371 IGSF10 AHR PSMC4 RN7SL431P HK3 PRDM15 SNORA7A AC010997.5 ENSG00000156273 CD79B
RGMA NTRK2 ENSG00000267598 TRMT112P2 NDUFB1 GOLGA7 PRICKLE4 GNPAT FAM111A-DT TMC4 BRD2 ENSG00000258901 HFE KCNMB2 ERN1 ENSG00000253196 ENSG00000259100 LOC100130268 TRIM41 ENSG00000279472 SNORA2A ATL1 GRAMD1B NEIL1 SQSTM1
SLC7A6OS ST6GAL1 TSPAN19 ENSG00000234406 TMEM128 ENSG00000279076 PCLO AL139288.1 ENSG00000250162 TRA2B TMEM161B-DT MIR3155A RNU2-4P RWDD2A ETFBKMT ENSG00000227910 LRFN4 L3MBTL1 CMC1 EFR3A UBXN7 PIN1 ABHD2 DTWD1 CHRNA5
LINC00173 MPDU1-AS1 SNORA62 LAMB1 POLR3D SSRP1 LETM1P1 POLR1F TSTD2 ZNF785 RPL23P3 TSLIG3B RN7SKP244 ACSS3 VAC14 TRMT10C SNORD116-28 API5 ENSG00000120709 ENSG00000235329 BRD8 LOC124900309 CEP70 GJC1 ENSG00000279551
CEP112 CYP19A1 ZNF503-AS1 AP1G1 AC009560.1 CASC18 SNORA75 SEMA5B JUP FER1L6-AS1 DHX37 AMBRA1 ADCY8 ERLIN1 C12orf42 IL5 CORO1A GPNMB LINC02242 KCNN2 FOXK2 C2CD3 HECW2 NR4A1 B3GNT5
GNAI1 WDR43 SPINK13 H2BC21 HECTD4 PLEKHA6 AMOTL1 RBM23 ENSG00000248543 RBM5 AJ006995.1 USP43 MIR590 CROCC MBD6 CCDC180 TCHP ASPSCR1 RPL21P131 RN7SL784P CASKIN2 KLHL3 TOR3A PTK7 ANKRD36B
ENSG00000111850 TAS2R2 MACROD1 RBPMS ENSG00000255422 ENSG00000258989 AKAP13 ABHD14A SNORD60 PRKAR1AP1 SLC24A1 NPW ENSG00000255280 AC010761.4 CDCA7L AC090425.3 CCDC57 ADGRG5 RPL9P30 ENSG00000279204 SH2D1B ENSG00000228737 DNAAF4 SNHG1 RFKP2
AC019130.1 TBC1D5 DNAJB11 TNFSF8 LOC102724684 BICC1 ZDHHC19 ATP1B1 FAM47E-STBD1 TM9SF3 IL12A-AS1 GPR137C LOC101928748 NSD2 RPL24P6 HMGB1P7 SNRPB2 USP2 AC008443.4 ZNF79 PIK3R5 NCOR2 CLDN4 SLC22A5 ENSG00000232098
GSTA4 HOXB6 FOSB SNORD14D ELK4 SH3BP2 CXXC1 ENSG00000227737 LINC01770 IL17RD ENSG00000256835 BNIPL LOC101928009 STARD4 RPL17P14 SCARNA18B EXOSC8 SURF1 ENSG00000220483 TGS1 TLE1 ITPR1 ZMYND12 RPL19 HSPA1A
SMTN RBMS1 ENSG00000257545 CXCL12 LINC02264 AC092598.1 CCDC124 RNA5SP459 SLC2A2 AL160313.2 RGR AC133550.2 LOC124904983 FRMD1 SELENOOLP CD63 TPRXL PPM1D AP003064.1 LACTB2-AS1 GRAMD4 RNU4-2 MYCBPAP CCN4 MGST1
RAD21-AS1 RNU6-696P S100A16 HMGA1 ENSG00000270705 SIRLNT GTF2E2 PGCKA1 CUL3 BATF3 LINC01121 ILF2 DHH-AS1 LIN7A SCAP CPNE3 GBP3 GPR179 ENSG00000260005 ORAI2 ENSG00000224337 SDHC TCF3 CORO6 AC113133.1
PFKL ITFG1 GRID1-AS1 LOC105375888 ZNF592 HMGN1P14 PPP1R11 ATPAF2 CXXC5 DUSP22 TMEM196 DSC2 AGTR1 USP7 CEACAM7 AL157392.4 AMER3 ARF1 ENSG00000257823 THBS3 CES1 TUBB4B ENSG00000236862 ENSG00000254708 HYOU1
ENSG00000248895 PCSK6 KBTBD2 SLC33A2 EYA2 DECR1 MBNL2 LOC124901524 ST6GALNAC6 MED15P3 ENSG00000254732 PDE2A-AS1 ENSG00000255336 CCDC3 ENSG00000248347 ENSG00000213178 CCDC77 LOC124900432 CSPP1 MANF ENSG00000205716 STAT6 INTS10 CDYL ENSG00000223559
ENSG00000279628 RUVBL2 IGHV3-21 STK17A CCDC15 ZHX3 ENSG00000224365 AL110115.2 ENSG00000250515 RBM27-POU4F3 ORC4 PLK3 LALBA NOP56 NEK2-DT SACM1L INHBA-AS1 ENSG00000237646 ENDOG PRAC2 AL162171.1 POU6F2 RNU6-703P ASTL UNC45B
AC079942.1 SPTAN1 SALL4P4 PCYT1A AGR3 HDAC9 MRPL57P6 TMEM63C PTPRR ETV7 ENSG00000256725 FYN VN1R12P RPL19P20 C1GALT1 CACNG2 TRIM11 MAOA ZC2HC1C ENSG00000267383 ENSG00000280485 DENND1A NECTIN4 LINC00652 ENSG00000239238
RN7SKP186 GZMOP ENSG00000272894 C9 MIR4642 TMEM179 ENSG00000253135 RBM27 ATRNL1 PSD PVT1 LINC00158 RNU6-891P SMYD2 LOC102724877 LPCAT1 VPS29 ENSG00000258542 SNORA81 SPIC NUP210 CLDN7 OR4D2 ENSG00000236527 RNU6-384P
PACC1 AC008808.2 ENSG00000227304 ENSG00000217566 ENSG00000277544 DENND4B ENSG00000227854 UQCC3 CYC1 UBC MIR5681A LOC121296 PDE6A MIR4259 ENSG00000260488 MIR200CHG AF181450.1 NUDT21 HIPK3 ALDH9A1 RNA5SP53 AL161756.1 ZNF615 DCAF7 AC090987.1
PTPRO AC068205.2 ENSG00000253798 ENSG00000237612 KBTBD3 NRGN PLAT MIR4500HG BLM PPM1H ZBTB20 BLACAT1 MRPL57P8 RNU2-33P AP4B1-AS1 ENSG00000267691 MARCOL ESAM ENSG00000279320 NUP188 LINC00243 ENSG00000245322 ENSG00000237951 CD81 CHRM3-AS2
TOP6BL ENSG00000271576 AC004870.4 ABCA5 CCNO L34079.3 STK11 ENSG00000267280 AC074131.1 FAM32A ATG101 ICE2 ZNF608 ENSG00000261431 MOAP1 NUBP1 ATP6V1H AL445223.1 FOXJ1 ENSG00000231234 DUSP6 RN7SKP226 ENSG00000260991 RPSAP31 RPL7AP80
IFT88 ENSG00000234907 ALDH7A1 NKAPD1 STX16 ANKRD26 RAB3GAP2 DPF1 LINC02305 EIF3M AC108134.2 RNF175 ENSG00000272170 ZDHHC16 TBC1D16 NDST1 DNAJC2 RPLP0P2 ZNF622 PI3 ALPL ZNF22 ENSG00000280334 TRAF6 UBR4
MIR130A MIR619 AL136131.2 PDE6B SNX18 ENSG00000262316 TARBP2 ADCY5 DEFB129 B4GALNT1 ENSG00000283328 LRRCC1 SCCPDH MTFMT PRDM7 DSP TSPAN18 UBE2U ASH2L PRR15 EPB42 MIR365A VPS41 COL5A1 BPNT2
C1orf53 DNAJB1 TSPOAP1 SUGT1 DNAAF5 CCDC149 RPL26L1 RNA5SP483 ENSG00000269811 GALC EXOC3 UMODL1-AS1 AC006299.1 ADAT3 MKLN1-AS CSMD3 SLC35E1 ADAMTS3 QRICH2 SNHG11 ENSG00000225263 AC010735.2 RN7SKP258 KLHL27 TUFT1
GAPDH DNAAF11 USP10 SLC16A12 BRME1 FAM193B RPL37P19 FAM169A POU2AF1 DMC1 CCSAP SCYL2 ENSG00000258457 ANAPC11 BCAR1 BNC2 ACYP1 ENSG00000232144 TYW1 AC117834.1 STRADA ZNF292 LARP1 LSM12 PLRG1
SNORD114-22 BNIP2 MARCHF5 ENSG00000133961 ZNF692-DT ENSG00000271600 RPL32P3 ENSG00000255669 CCDC107 THOC1 ENSG00000253660 RPL36P7 ENSG00000258830 AL157955.1 ABCB5 MPC2 HLTF-AS1 AC027288.1 ENSG00000267150 ENSG00000232594 SPSB4 LOC124909496 RN7SL334P RSPRY1 SH3BGR
SYT13 NDOR1 NAP1L1 ATP9B MARS1 LRRC40 SNX19 SDHAF3 EIF4G3 ACTR2 C1RL-AS1 RNU6-285P TSPAN7 PAM16 ENSG00000279448 RPL9 CNTD1 HDAC11 LINC03235 MCC ENSG00000279009 MRPL11 ENSG00000273341 RIMS2 RN7SL481P
RNU6-689P ENSG00000139323 RPS5P5 MTF2 ENSG00000277542 ZNF350 ZBTB47 LASP1 OR5M1 TASP1 TAX1BP1 AC007552.2 APOH GRIA1 METTL26 MEGF8 WNK2 ENSG00000227195 AL596087.3 PRKD3 DNAH3 MIR3936HG BANF1 CEMIP CDKN1A
FNTA KCTD3 AMPD3 ENSG00000270604 NEBL TWSG1-DT GPALPP1 SLC26A2 AC093025.1 ABCC2 PAM ENSG00000235088 S100A8 OLFML2B ZNF318 HRG THBS3-AS1 TMEM94 XPO5 LOC101927259 DDIT4-AS1 EFCAB9 AC104461.1 SDCCAG8 OXLD1
UBR1 ENSG00000254363 UGT1A10 FOXK1 GALNT3 AC010223.1 PDCD4 KNL1 NCOA7 MRTFB GNB5 MIR383 POU1F1 AC008250.2 ENSG00000271784 TSEN2 ARL11 THBS1 AC004083.1 RNU6-97P SUCLG2 LRRTM3 AC022929.2 SMG5 ZFAND2AP2
ENSG00000276490 AL121583.1 BRD9 SNAPC1 CITED4 BRINP2 HOOK3 ENSG00000258876 NR5A1 MPLKIP PRMT5 IL12B AC116158.2 NKAPP1 CD2AP PIGX LINC02984 ENSG00000227036 ENSG00000272081 MMP16 CEP152 N4BP3 RPL8 ENSG00000250666 LOC102546299

Factor: PARP1 (poly(ADP-ribose) polymerase 1)
